GO term: intracellularly cGMP-activated cation channel activity
Species: Mus musculus
Database: Gene Ontology annotations
Description: Enables the transmembrane transfer of a cation by a channel that opens when intracellular cGMP has been bound by the channel complex or one of its constituent parts.
Identifier: GO:0005223
Synonyms: intracellular cGMP activated cation channel activity; intracellular cGMP-activated cation channel activity
Parent terms: is a intracellularly cyclic nucleotide-activated monoatomic cation channel activity
Aspect: molecular function
Evidence codes: IBA biological aspect of ancestor; IEA electronic annotation; IPI physical interaction; ISO sequence orthology; ISS sequence or structural similarity

Genes annotated directly (7):
- Cnga3 (cyclic nucleotide gated channel alpha 3): enables, IBA; ISO
- Cnga4 (cyclic nucleotide gated channel alpha 4): enables, IBA; ISO
- Cnga1 (cyclic nucleotide gated channel alpha 1): enables, ISS; IBA; ISO; IEA
- Cngb1 (cyclic nucleotide gated channel beta 1): enables, ISS; IBA; ISO; IEA
- Cnga2 (cyclic nucleotide gated channel alpha 2): enables, IBA; ISO
- Aqp1 (aquaporin 1): enables, ISS; IEA; ISO
- Cngb3 (cyclic nucleotide gated channel beta 3): enables, IPI with Cnga3 PMID:10662822; IBA; IEA; ISO
